Factor: HNRNPLL (heterogeneous nuclear ribonucleoprotein L like) (part 7 of 7)
Species: Homo sapiens
Database: GTRD 20.06
Method: at least one ChIP-seq meta-cluster of the factor in the promoter, -1000 to +100 bp from the transcription start site

Bound genes, continued:
ENSG00000250244, OXTR, WASF1, EPCIP-AS1, CPQ, RNA5SP283, XRCC2, SHMT1, SLC17A3, PDCD2, TPTE, NIPAL4, EMP2, CTDSPL2, ZRANB2, H2AZ1, EXOC3L2, BACH2, ARHGEF10, FMN2, PHACTR4, RTCA, PNPLA4, AL731568.1, UNC119,
HTR5A, AEBP2, JMJD1C, ENSG00000231566, ZFC3H1, RBM4B, LONP1, ENSG00000260403, LYSMD3, NR4A1, BPNT2, NIT2, ENSG00000254348, CUX1, AL162386.2, AL133343.1, INO80B, GASK1B, RHPN1-AS1, GDPD3, PKN1, CENPQ, VEZT, BOC, ALDH1L1-AS2,
SLC35E4, MS4A3, LINC02577, TMEM41A, AL136301.1, ZNF540, ABCA17P, DNAJC30, AATBC, SPRY4, CFAP300, SDAD1P1, SSR2, PSME1, PARP14, PRCP, CCDC34, HEATR5A-DT, AP001267.2, HUNK, PHRF1, ENSG00000255508, ING3, UBE2Z, TRAPPC9,
SLC32A1, MFHAS1, LINC02965, ENSG00000258038, RBFA, SHLD1, RXRB, GOLT1A, GATA6-AS1, GK5, PTOV1, DTYMK, CCSER1, FAM174C, WNK2, RTN4RL2, HOXB8, LOC100422399, FIBP, ZNF266, WHRN, C9orf85, REXO2, RIOK3, OSBPL7,
TUBG1, SMG1, HLX-AS1, MIR345, ATOX1, HGH1, ARL8A, APBA2, FAM47E-STBD1, ENSG00000166848, ENSG00000237945, SUGT1P4-STRA6LP, UBXN1, ENSG00000226160, ENSG00000274259, GUSBP11, BCRP8, DCPS, MXD3, UBL7, EBF4, PDLIM3, AAK1, BX640514.1, ITIH3,
SCP2, PLCG1-AS1, TSR3, MIR4466, LINC01399, PAPSS2, LINC01044, TICAM2, ENSG00000279988, AF129075.2, AC020910.5, ZNF37BP, ZC3H12D, ZNF33A, CYP2D6, TDRD3, ENSG00000256500, AC073896.4, DENND4B, PHAX, CLPX, S100A10, PGM5, CDKN2C, TOP2A,
AP000547.3, LINC02071, MOSMO, AC011498.2, SRPRA, CGB2, ENSG00000283563, SLC44A4, ENSG00000227742, ENSG00000273106, UBTD1, COLCA1, AC016738.1, CYP2J2, NNAT, ZNF816, AMN1-AS1, LCDR, ENSG00000279689, AJ003147.2, BACE1, DDX17, AP000365.1, RDH11, PDLIM7,
LINC03126, STIM2-AS1, ENSG00000278499, TAF6L, SHPK, ENSG00000225813, LINC01547, SCARA5, UBR2, UBA2, AL162274.2, AC120498.6, FAM114A1, SYDE2, ENSG00000240338, PTPRN, DSC3, PELP1, EPN3, AC078909.1, CCT7, RPL29, ENSG00000248925, ENSG00000250900, UMPS,
ADCY8, MTFR1, PMEPA1, SLC35A5, FDFT1, PSME3, ALG11, HSPA9, BRD7P1, NDE1, LOC105369885, ENSG00000271150, AC092279.1, ERLIN2, OSBPL6, TRPC1, ZBTB34, PTMA, DHX36, ANKRD30A, SIAE, FOXJ1, RAB23, CD151, DGKH,
ZNF688, CAB39L, CHST12, ENSG00000246982, RAMP2-AS1, TRAM2, ENSG00000237557, ENOSF1, ENSG00000266718, SPOCK2, F2R, TMEM239, CSF3R, ELOVL2, ENSG00000235084, LMCD1, RNU12, TSPEAR-AS1, ENSG00000273179, PPT2, PCDHGC4, SORBS3, NAA20, DYRK3, RETREG1,
FLYWCH1, MAPK8, hsa-mir-423, SAR1B, KDM6B, RPS16, PWP1, PLAG1, SNORA13, MAP3K15, GTF2E2, TTC12-DT, PRANCR, RHOBTB3, AP1S2, STAT5A, SDCBP2, MCM10, GPD2, CPNE7, TMEM150A, MAP9, GRAMD4, MYO1E, BUD13-DT,
ERP44, PPP1R15B, CCDC92B, ENSG00000249898, PRKCD, ZBTB25, TFAP2A, UBE3A, FBXO48, TIE1, ENSG00000225914, POLR3F, PCDH12, DPYSL2, SLC25A16, TSPAN5, FOXF2-DT, EXOSC7, DBT, AC068987.2, CD81, PHF6, ENSG00000272921, AC135048.2, PYDC1,
ANP32E, ENSG00000249406, SCCPDH, EXOC1L, EIF3A, PSRC1, BTG1, TBCA, C2orf92, POMT1, NR2F2, PKM, MAFTRR, C2CD4C, UTP18, USP36, GLCCI1, NOL9, TRAK1, ITIH5, DEPP1, AC069213.1, CRADD, PHLDA1-AS1, LOC101928965,
KANK4, SLC2A4RG, DLX3, ENSG00000251298, TZMP1, MAPKBP1, PSMA4, RN7SL160P, DCAF8, ENSG00000263219, ENSG00000226933, EFS, Z99774.1, SNCA, LEO1, ENSG00000278952, SUGT1-DT, MYO10, ZNF2, LOC105371240, CAPZB, SIN3A, FAM162B, GSR, FAM53A,
KLHDC9, IDNK, TOR4A, ALKAL1, SPMIP1, ENSG00000276089, CDC16, SYT12, AC016586.1, BTBD10, FAM50B, SMIM29, PDE3A, DGKD, ITPR1-DT, GNPAT, IRX3, WDR54, AVIL, ZNF850, AC005722.4, SHOX2, CBX3, GJA3, PER3,
ZNF785, TM4SF19-AS1, SEPTIN6, MEX3D, ARMC8, CD63, KPNA1, TIGAR, PRRT1, FBXO31, ENSG00000272438, ADSS2, BCL2L11, SSR4, PCBP4, MPZ, MFN1, ERBIN, COX6A1, HDAC6, ANP32BP1, LINC00858, ZDHHC11, ENSG00000229360, DDX59,
ENSG00000279288, EFEMP1, AC124283.3, AC003101.2, CERK, LDB1, ENSG00000225787, AF213884.3, UTP6, TNNT1, POLR1HASP, PAWRP1, TBCB, GLI1, AL512625.2, ENSG00000280177, FOXD1, DSN1, SUSD1, SOAT1, ENPP4, HAUS6, LDAH, ADRA1D, POLR1G,
SIGLECL1, MPP2, ENSG00000272916, CUL5, EWSAT1, ARL6IP6, NIPSNAP2, HELB, MAPT, TMEM203, RIPK2, TMT1B, SULT1A1, FFAR2, HSPG2, ENSG00000186369, RMC1, C19orf25, STEEP1, ENSG00000200895, LINC01511, RTL10, WDR74, MIR4284, FBXW4P1,
GAMT, AKIRIN2, PTGR2, CALCOCO2, EIF1, MTMR10, CCDC60, RPL10A, PUSL1, RPS15AP19, ZNF564, ENSG00000227491, CT75, ENSG00000234515, HECTD4, HSPD1, ENSG00000237352, YIPF4, RAD51B, ARAF, ATXN2L, FRS3, PEX5L, ENSG00000250243, ITPR1,
PPP1R12A, AL034428.1, ENSG00000268581, ENSG00000280671, ENSG00000215720, KLHL5, CCT3, VPS54, SPAG17, FIGN, CMTM3, MYL9, STN1, ZFP37, PCGF3-AS2, SYT17, MPND, CACNG2, AIFM1, NIBAN1, ATF3, PCSK1N, ENSG00000258728, SNX12, RNF43,
CCDC191, ENSG00000274740, AKR1B1, MT4, CDK6, ATP2A3, CHMP7, ZNF10, PPP1R3D, SYT11, FOXRED2, SPRING1, RAB3IL1, SLC2A10, CACNA1G, DERA, ENSG00000214018, CHST11, CDIN1, LUC7L, TRABD2B, FAM216A, CASD1, ENTREP3, HOXC9,
KCTD21, AL139286.2, ENSG00000272896, COL21A1, ZMYND15, PTPDC1, MED1, PRIMA1, AC013356.3, MBP, NFATC3, TDRG1, PPP2R2D, TRABD-AS1, ENSG00000271335, AMER1, DUSP12, HOMEZ, AC006026.3, SLC27A3, MIR124-2, H1-9P, IKBKB, FAM76A, TVP23B,
SLC25A19, MFAP1, DDX21, KRTAP10-6, SLC49A4, PPP4R2, CCNY, PNLIPRP2, FBXO27, MIR4425, DPF2, ENSG00000279584, ZNF594, SGO2, ENSG00000105793, AL353732.1, ENSG00000282278, CTSV, FOS, APH1B, LINC01777, ENSG00000215067, CREB3, ABCA2, ENSG00000257512,
LOC101928053, MYZAP, BCRP2, ABTB1, GATA4, CDK5, ENSG00000228620, AL023284.4, AC010536.3, DDIAS, E2F1, ENSG00000279326, ARHGEF28, SRC, MFSD2A, CNTN2, ZNF276, CCNYL2, TSC22D1, KLHL12, NOL8, PALB2, ZNF141, ENSG00000237661, KIF21B,
PNPLA3, RASSF4, EOLA1-DT, SGSM1, CNTD1, MYCBP2-AS1, VPS33A, TMEM25, SERTAD3, APH1A, SLC25A39P2, RBM45, MYCN, SUOX, AC022966.1, PRXL2C, ENSG00000176124, RNASE1, EMC1-AS1, TNPO1, ENSG00000279227, HEXA, TXNDC16, LZTS2, ZC2HC1A,
GRIN2D, ZC3H11A, AC024575.1, SCNN1D, PTPN23, NKIRAS2, RNF7, USP5, FOXO1B, INAVA, HECTD2, ITGA9-AS1, IL17B, KCNK12, STRA6, AC079610.1, H4C16, HNRNPU, NCAPH, SCAMP1-AS1, KIFAP3, ELOA-AS1, PRDM6-AS1, RPL23AP7, CLTCL1,
ACAD10, ENSG00000250343, ASPSCR1, LINC01391, AC010487.3, ZNF839, LHCGR, LOC124902280, ENSG00000250039, CTU1, PHLDB2, YAF2, GP6, NSMCE1, CTTN, ACE, COL18A1-AS2, FXYD4, MYNN, TMA7, DDB2, ENSG00000262660, AC092807.3, KANK1-AS1, ZFR2,
TALDO1, ZMAT2, HOXA11-AS, HCP5, ENSG00000234775, GNB5, PDZD7, NIFK-AS1, UBQLN1-AS1, ACOXL, LCA5L, RPS6KA4, ZNF609, NACC2, EML5, RBM15-AS1, PPFIA4, GTF3C2-AS2, LINC02282, AC134312.3, FGF9, HS3ST6, ZIC1, ZNF234, ZNF750,
METTL1, CALCOCO1, AC007389.5, AC245140.2, ADGRA3P1, ZNF513, ENSG00000259409, ENSG00000264443, ENSG00000277602, SCUBE1-AS2, RNF31, IGF2BP2, CEP83, CDK20, LINC02175, TANGO2, MIR3928, AMZ1, BEX3, LBR, ATP2A1, AC100793.2, RYR2, ENSG00000251396, LRRC37A5P,
BCL7B, PIGG, CA5BP1, WHSC1L2P, ENSG00000259725, DEF6, MIR4638, RWDD4, CTU2, CBR3-AS1, ENSG00000223873, RDH13, ENSG00000188707, CNTNAP2, IQCK, ENC1, CIMAP1D, FGF5, NPM1, HOXC-AS2, PJA2, RORA-AS1, NUP210P1, ARHGAP8, CLIC5,
PRC1, ZNF322, FAM220A, SH2B3, FCGRT, ZNF575, RPS19BP1, PCDH9, FAR2, CALB2, CREB5, ZNF84-DT, ENSG00000267475, ENSG00000279539, SUN1, C21orf91, BSDC1, LBHD1, ALMS1, LINC02226, H2AC17, ENSG00000272645, ZNF443, AC245884.1, ATF7IP2,
VAMP3, SKA3, GCA, TAS2R10, MIR7845, LRRK1, ETF1, SUFU, SHFL, ZNF160, ARHGAP40, INSIG1, CELF3, ENSG00000168852, FUT8, ERCC8, ENSG00000272259, WDR46, KAZN, TFR2, ENSG00000267642, MOCS1, PHOX2A, NTRK1, MSANTD1,
OVGP1, ENSG00000258957, AHCTF1, ENSG00000244879, ENSG00000259700, MMP21, ENSG00000188185, POLR3G, RNF115, TSNAXIP1, DHRS7, SLC12A7, PCDHGB7, LYRM9, AGBL4, SLC25A48, FADS6, DSCAML1, FAF2, PTPN18, STK40, ZCRB1, TCF7L2, WDR5B, HOXA13,
AC091133.3, CORO7, ODAD3, TADA2A, ARHGEF39, BTBD2, TPTE2-AS1, ENSG00000234509, PANO1, TMEM217, ENSG00000280247, TMEM53, ACY3, ENSG00000253553, MRPL51, ENSG00000270177, ATXN7L2, RAB6C, ENSG00000236325, MYO5A, MTHFD1L, LINC01116, PYURF, COX5B, EIF4E1B,
FOXN3, ENSG00000261054, ZNF441, ENSG00000283663, MRPL36, SUPT7L, ENSG00000274760, ADORA2A-AS1, SH3BP4, HOTAIRM1, TMEM185B, CENPX, TRIO, DNASE1L1, SNORD115-20, PPP4R3B, AHCYL2, CSTF3-DT, ENSG00000233509, C1orf146, ENSG00000272762, CXXC1, KPNA5, EFHC1, ENSG00000212978,
SMARCB1, IGLV4-3, AC005614.1, WDR36, FBXL17, MRPS18C, ZNF805, PPM1K, ZNF790, MBTD1, ZBTB33, ENSG00000279410, PNISR, MRPL24, RPL36A-HNRNPH2, GATAD1, SOX6, PILRB, CREB1, DUSP16, KITLG, ZNF112, KCNJ3, LMTK3, NTRK3,
AC098614.1, NDUFC2, PSCA, LINC01376, CC2D1B, MTG2, CACNA1E, HAR1B, ZBTB12, BMP6, YWHAH, MAD2L1, YTHDC2, ENSG00000253563, ANKRD17-DT, QKI, RPRM, NRCAM, FMC1-LUC7L2, HEMK1, LINC02210, AP004609.3, HCN4, PSMC3IP, ZNF423,
AC114271.1, ODF2L, ENSG00000228393, LYPD3, DDAH2, SEPHS2, PGAP2, FO704657.1, TEX26, ASPDH, SPPL2B, PPP2R5E, POU2F1, MIR3918, LEP, AC245052.1, AC091271.1, ENSG00000229334, PDE11A, AL353747.2, LOC124902629, DAAM2, KMT5C, ENSA, CALM3,
FRS2, ZW10, SPOPL, CYB561A3, RN7SL1, AL390718.1, SLC12A5, TMEM116, DDX18, GABARAPL3, EPN1, NADK, ENSG00000263370, AC009961.1, ABCF1, MDFI, SAP30-DT, CHKB, ENSG00000247199, ENSG00000258072, ZNF200, GPT2, ZBTB4, NBPF12, SNX30,
BTBD1, TUBA4A, WDR45B, LOC101929270, EEF1AKMT2, BNIP3, IL17RD, CHERP, RSRC1, TMEM170B, ZNF552, MAGED2, GBP5, ENSG00000267905, CHAC2, ENSG00000258325, EP300, XYLT1, NUP58, NAGK, WDR45, TMEM63B, MYBL1, RAB8A, LOC100289479,
ARHGEF9, ENSG00000238166, FKTN-AS1, PHYHIP, MYL4, ERVK3-1, VPS4A, LOC105370047, MRPL54, C1GALT1C1, RAP2C, ATG3, LMX1B, DUSP6, STAMBP, CTPS1, ENSG00000259084, HLA-DMA, MNT, APOB, LINC02166, ENSG00000279886, GK, SMPD4, ZNF213,
SOX8, PTGS1, ZNF343, AC091564.5, TCF25, AC074050.2, DENND6B, MRPS14, EGLN3, EIF2S3, CSAD, ANAPC13, MCTS2, H2BC16P, HDAC10, LOC105371430, TXNL4A, RN7SL346P, KLK2, TMEM86B, GPRC5C, ZNRF2, UQCRC1, TIGD7, NDUFA10,
DNAJB5, ING2-DT, RNU6-481P, ENSG00000280778, ENSG00000282199, RANBP6, LARGE2, UGP2, KAT14, LINC02936, DDX31, ENSG00000227014, AL354861.3, ENSG00000279692, HLCS, AL049597.2, KIAA0319, COA7, SUDS3, PNMA8A, C9orf43, U47924.1, ENSG00000254727, CDC50A, BCYRN1,
HEATR4, DNAJC5, MALT1, RNU7-27P, DNAJC18, SEC24C, CRBN, C11orf71, STAT2, SNRPA, ENSG00000263063, RNF40, CDC14B, CPT1C, TRDMT1, PDE4DIP, CTSD, TRIM60, LINC01322, AC112907.1, TBC1D2, LACTBL1, PDP2, BICRA, ENSG00000251535,
COPRS, ATP6V1E2, RAP1A, MYORG, ZNF587, LRP3, ZNF512B, AC007608.2, CIMIP6, SEMA6B, VSTM5, ZNF671, TMEM250, MAP1LC3B, ZFP36L1, GRK2, MPHOSPH9, IFFO1, HDDC3, BTN3A1, RNU1-108P, AC011468.5, ANKLE2, GATA2, LINC01276,
AC245014.1, ADIG, ENSG00000272250, AC109462.3, TTC28-AS1, FGF13, LINC02734, ATP5MC1, PLAT, PRDM12, YBX3, ENSG00000282988, ENSG00000272524, FEM1B, BMS1P4, LRP1, PHF19, SLC35F3, KLHL27, AP4E1, MAP2K2, ATP23, PML, FAM50A, EVA1B,
TMEM168, ZFYVE1, ANKRD35, MITF, TMEM234, SMO, SYK, ENSG00000260812, ENSG00000265888, STEAP3, PNN, ZNF599, HPCAL1, ITGB3, SLC4A8-AS1, JUND, ATP1A3, CHAF1A, MIR25, SLC25A3, MCPH1-DT, CHSY3, ZKSCAN7, CCDC88A, PBX3,
MGST2, MCL1, BID, APTR, FAM76B, TMX2, DXO, ENTPD5, MX1, POLR3C, TMX2-CTNND1, MIR515-2, MRPL42, EAF2, MTBP, AC004257.1, EPAS1, ENSG00000223508, ZNF436-AS1, FAXC, PCDH1, EML3, IFT25, NAMPT-AS1, AC018926.2,
VARS2, GABPB1, GRIN3B, NECTIN3, MIR320A, ADAM10, LINC01738, F2RL1, LSM10, AL450344.3, STARD4-AS1, ILF2, CALHM6, PDRG1, ENSG00000261029, CEP97, LINC00896, SH2D3C, TGIF2, ENSG00000250159, PURB, C22orf46P, ENSG00000280359, AC106745.1, PANX1,
LINC02868, FNDC11, RPL7L1, ZNF177, LINC03040, AC087190.1, SAMD14, HAS2, PLEKHG4, AC008569.2, TNK1, TMEM63C, ZNF660, GREB1L-DT, SPRY1, USP2, ADCY5, SLC12A6, PER1, PUM1, TCF4, ENSG00000260493, BDKRB2, ENSG00000255326, PABPN1,
PPIE, CACNA1D, CMTM7, NXT2, RAVER1, S100A2, FAIM2, C1RL, CELF1, CEBPZOS, BZW2, AC005726.2, RPL23P7, ENSG00000259246, ENSG00000233672, MARK4, SLC37A1, ENSG00000235214, NDUFA1, FRG1, TBX15, YIF1A, FAM227B, PEX5, GPC1-AS1,
CEP85L, LOC100507250, MADD, OVOL2, CLIC4, DNAJB11, CZIB-DT, GRK3-AS1, ZC3HAV1, QPCTL, ENSG00000236017, GSTM4, ENSG00000233058, ERP29, AC023509.3, RNASEK, BCLAF1, SCO1, ENSG00000267173, APOBEC3C, GGA1, ZNF226, PAQR3, NOX5, ENSG00000253135,
FBXO38, SORT1, POLR2C, SFTPB, RNU7-160P, ENSG00000238287, NUDT15, EIF3M, ENSG00000279859, SPESP1, HEY2, KHK, NBPF9, AC104532.2, DDX53, MAST3, LOC124900372, ZBTB7A, CCDC88B, RAD17, ENSG00000245694, SMOX, RNF14, AKAP8, TNFRSF10B-AS1,
GCH1, ENSG00000270839, TRMT1L, TMEM200C, PLEKHA6, ENSG00000272410, GAS6, AEN, SYBU, ENSG00000231808, TIA1, MSH5-SAPCD1, LINC02875, PSTPIP1, IFI27L1, SUN2, NR3C2, CDRT15P3, IFT172, IGF2BP1, TACR1, SEC23A-AS1, LPGAT1-AS1, ZNF567, TULP3,
ABCG1, TBK1, LUZP2, ZSCAN5A-AS1, LRSAM1, ENSG00000269755, FIGNL1, ZNF578, FAM78B, ABCB7, ACTR2, ZNF76, ZNF398, SERPINA1, PVR, TRAPPC3, ENSG00000105889, VPS13A, RFX7, GDPGP1, FGF14-IT1, LITAF, PHLDA1, AQP6, YAE1,
ARMH4, SLC39A8, HARS1, EPHA4, RHOB, ENSG00000226435, IQGAP3, CLK3, NECAP2, PSME2, TMEM190, EPS15, SRM, MIR4669, ENSG00000237653, ENSG00000265451, ARHGAP22, RHOD, RPL34-DT, CSTB, DENND6A, RANBP3-DT, SEPTIN7P2, RASSF3, ENSG00000269533,
JPX, ENSG00000260584, DGKG, RNASE11, GALNT11, ENSG00000257818, MIR6090, STARD3NL, KIAA1217, AC002310.4, DGAT2-DT, ERH, TROAP, ENSG00000280003, CCDC40, PIN1-DT, RALYL, RNU2-37P, MAML3, ADGRF3, AC048344.4, ENSG00000274269, MAPK6-DT, EMC3, CLSTN3,
ASPA, AZGP1P2, KCTD5, BDNF-AS, AKIRIN1, LSM14B, PACRG, CTH, SMDT1, RHCE, IGFL1P2, ZNF75D, CAND1, YIPF6, KLHDC10, RALGAPA2, RPUSD3, PGBD4, ENSG00000245059, ENSG00000223398, ZMAT4, ENSG00000257327, MSANTD4, ENSG00000139323, MIR3936HG,
SF3B3, ERGIC1, AC005486.1, MICU1, RLN3, RBM25, ENSG00000270344, DLX2-DT, SEMA4B, ZNF174, LINC02848, AL390860.1, PRKD3-DT, WTAPP1, JARID2, BTD, UBR7, PSEN2, HAAO, PI4K2B, AC134682.1, PSD2-AS1, ENSG00000279742, UPP2, PPP3CA,
PDCL, ENSG00000224144, LINC02583, SLC50A1, ELMOD3, COA8, SLC66A2, HBS1L, SLC35F5, MIR5588, BCKDK, EHF, TRAM1, MEAK7, PALMD, ZNF626, ZHX3, HIPK2, PCDH19, CLYBL, FBXL4, SLC71A3P, AC254629.1, ENSG00000279140, L3MBTL2,
TRNAU1AP, PRSS22, LINC01756, ZBTB39, ENSG00000258101, ENSG00000283686, HAND2-AS1, AC073508.3, FANCL, ENSG00000278482, KAZALD1, R3HDML-AS1, URGCP-MRPS24, ALDH5A1, ATG2B, HEXIM1, GULP1, WDR90, WFDC2, SLC9A2, NLN, KCNJ5, RNU6-264P, LINC01484, TCOF1,
KCNK5, ARMH3, GPSM3, ONECUT3, RTN2, ENSG00000274167, MIR6813, DNM1, ACTN1-DT, ABCB9, RNF11, PSMG3-AS1, ANKRD37, RHBDF2, RNU6-8, CARTPT, CCDC43, AL355803.1, GYG1, PLEKHM1, NATD1, ENSG00000279393, ENSG00000223986, AGBL5, LAPTM4B,
AC092634.4, SAMMSON, PROZ, ENSG00000231503, YJU2, SLC15A3, SGMS1, SOX1-OT, CD63-AS1, AL049612.1, ENSG00000231188, DENND11, DDX19B, MAML2, CCDC154, LYSMD1, ENSG00000279799, KBTBD2, ENSG00000279121, CDH11, ASXL1, ATG4A, MPDZ, GLP1R, ENSG00000258633,
SLC48A1, PPWD1, LIN28B, ATN1, EMG1-1, EVA1A, VAMP7, EMID1, PLEKHF2, SHPRH, AL021878.2, ENSG00000269038, ZDHHC17, POLR1B, NSUN2, MRPL55, ATF4, SOWAHCP5, AC137834.2, FASTKD3, MRPL21, AZU1, ZNF528, ENSG00000260347, DSTYK,
PTGES2, GAK, GNRH2, MSMP, PRR4, SDHA, SLC38A2, LOC105370532, PPM1B, EVI5L, HIVEP1, VPS13B-DT, ENSG00000260282, AC100803.3, PPP1CC, AL357558.1, RNU6-1160P, DTNBP1, GPATCH2L, ALG12, HOXA5, ENSG00000260992, TXLNA, ZNF581, ENSG00000267265,
ZBTB20, POLR2H, ENSG00000241353, DESI1, AKAP7, L2HGDH, CA4, CALCP, DANCR, TOGARAM2, ENSG00000277108, ENSG00000265342, BLVRB, YLPM1, ENSG00000267477, RAB17, RAB3GAP2, SSTR2, DLGAP3, KCNIP4, SLC41A3, RBMX, AC021188.1, GSDMD, TMEM14B-DT,
AC233728.1, F2, TANAR, AC104506.1, CAMK2B, YBX2, MAPT-IT1, SCAANT1, ZNF862, KHDRBS3, ENSG00000278200, ZNF780B, AL136172.1, MOB3B, GTPBP2, PCLO, CLIC1, KIAA0586, AL162171.1, WNT9B, SAV1, C7orf25, RAB31, FERMT1, NFE2L3,
TNS3, KIF21A, WIPF2, LTV1, PRR35, TSPAN18, DCTD, TAF5L, ABLIM2, LOC105370792, RANBP9, MIR3181, SPR, SHC2, ELOVL6, AC096996.2, ENSG00000272853, UQCRB, AC243547.2, SACK1H, RAB29, C19orf67, PFAS, AC120024.1, C2,
RHBDL2, RNU2-63P, UIMC1, ANKFY1, LOC107987282, ENSG00000234043, HDGFL2, SEMA4D, TMEM204, DYNC1LI2, STARD5, SYN1, SLC30A6-DT, SARDH, AREL1, AC145207.2, AP003680.1, SPIRE1, FUT1, ENSG00000279617, LEMD3, ZBTB49, BMF, PRTG, PSMD13,
RPL10P17, NAA50, FOXP1, MED27, PTPRD, KDM5C, SCAMP5, SNURF, Z94721.1, ZNF555, TAGAP-AS1, HPN-AS1, SCPEP1, EIF1AY, H4C5, LTB4R, ENDOD1, C11orf68, NOD1, DNAH17, ZNF670-ZNF695, FAM215A, ENSG00000235785, EXT1, PAX9,
SPART-AS1, GRIN2A, TYMS, AC008760.2, EIF3E, BUB1B, ENSG00000229921, DYNC2I2, ARHGEF40, ENSG00000258941, LETM1, BUD23, RNF157-AS1, PHGDH, LOC105372710, APPBP2, SMAD6, RARB, ANKRD63, MIR4655, BEND3, HOXA4, PKIB, SSBP3, COL7A1,
DRC12, RPS11, IRF2BP1, ENSG00000281938, ENSG00000226803, MBNL1, ENSG00000271855, SLC20A2, NARF, AP2S1, NCK1, DLAT, COBLL1, SLC3A2, ELP4, AC025766.1, PITHD1, ABRACL, SNORD83A, CD40, LINC01097, TRMT5, DEPDC1B, PRORSD1P, UBE2J2,
ABL2, HOTAIR, SRPK2P1, MTFMT, LINC03011, RPL7AP12, ZMYND10, TLL1, NIFK, LRIG3, NUDT16, AL357314.1, KDM2A, AC093904.1, GSTA4, COMMD1, TRAV2, HNF4A, RPS15P2, SMIM32, MEDAG, ENO1-AS1, SCMH1-DT, CBX1, HAUS2,
RASGRP1, IGLV3-10, ENSG00000239445, CNOT3, OSGIN2, SLC24A3, AKAP8L, IGF1, SPEN, ZNF568, SETBP1-DT, GRIN3A, KTI12, SEC61G-DT, GLYCTK, PODXL2, ENSG00000235051, AKTIP, PXN, ITFG2, IFFO2, FOSL1, ANKHD1, STMN3, AL158832.1,
BX255925.1, CA13, TCP1, FUBP1, DNAJC25, MAGOHB, APCDD1L-DT, PHC1, NUDCD2, TIMM8A, REV3L, PHYKPL, CD200, AC008808.1, PSIP1, DIDO1, BRK1, ZNF639, CDH3, SNORD1C, LINC02684, LRATD2, LAYN, ERAL1, ENSG00000275130,
SMC6, RPL18, ZNF730, BRICD5, ENSG00000269749, TMEM65, POLK, HERC6, ABCC13, ENSG00000283590, ENSG00000169093, NDUFS3, ZNF205, WIPF1, RXYLT1, BBS7, SLC16A3, TSPAN17, SNORD35B, AGK-DT, RSPO1, ETFDH, LINC01270, TRIM41, ILRUN,
GLB1L, ENSG00000258048, GLUD2, ANO9, PVT1, PTPN7, SFSWAP, PHF2, TUBB4B, TXNDC11, VTRNA1-1, KAT5, AP3D1, NUP205, PPCS, ENSG00000213560, PALM3, ENSG00000271365, ENSG00000270149, XK, ENSG00000277764, ENSG00000266673, DNAJC27-AS1, ADARB2, SLC35G1,
ENSG00000279446, DDX11, PHOSPHO1, ENSG00000267852, ITGB3BP, TACC1, CTNNA1, CD22, ENSG00000203497, LEPROT, MLST8, TUBB2A, CEP120, SPICE1, CCNP, SLC6A19, HDAC3, MED30, PEA15, MKLN1, ANGPTL8, LOC100420423, ALDH7A1, UBE3B, PPP5C,
PTRH1, KCTD18, ALLC, ENSG00000223799, AC093249.2, LRBA, ACOT8, SNHG26, SPC25, SLC1A7, CNPY1, SQLE-DT, ANP32A, SDF2, RAB3IP, EIF2AK3, CFAP73, ATP6V1G2, NUDT16L2P, C19orf85, SDK1, RAD23A, SORL1, USP35, JADE3,
UQCC4, ZNF391, PPM1E, EED, ULBP3, CAV2, MRFAP1L1, AC013549.3, ELOVL1, AP001107.5, ENSG00000197912, MED25, AC055717.2, POT1, SPAG1, CEP350, ICE1, ENSG00000218586, SDHAP2, DDX27, CFAP144, VPS33B, RAD52, WDR75, RNF224,
INTS2, LCOR, ENSG00000197536, SNX33, LANCL1, TMEM128, FLNA, ZNF321P, LOC124903750, CEP57, GRM1, MYBPHL, HLA-DPA1, LCN15, CDK8, GNL2, AC073263.2, AC027801.3, ZFAND1, GMPS, KDM4A, CEP68, ENSG00000251015, CCDC134, STC1,
PCDHGB6, FZD3, POLR2E, ADAMTS1, NCLN, UQCC2, MALSU1, PGS1, ENSG00000254454, CDK5R1, AC012508.2, ISOC2, ZNF721, ENSG00000178082, AP1S3, SLC4A8, KRTAP10-12, MANF, LOC105371789, CC2D1A, STAG1, NUP88, PPP1R9A, STX6, SNHG21,
FGF20, RHBDD3, ZMAT5, REEP6, ENSG00000228327, GAD1, CYREN, FASTKD5, ENSG00000237882, SOX5, ENSG00000283010, ENSG00000267282, ATOSB, B3GAT3, RPS2P57, MELTF-AS1, INTS14, SHQ1, B4GALNT2, RTN4IP1, AURKB, TET1, AC067751.1, COQ8B, UBE2K,
GHET1, C10orf67-AS1, PCED1B, ZNF24, USP7-AS1, FUT4, AC121338.2, PPIF, EIF5B, AVPI1, ZFAND2B, KHSRP, IL4R, RAP1B, MBLAC2, ENSG00000224167, ENSG00000258128, HCN1, LOC124904544, NR2C2, EPC2, ENSG00000224963, CNNM4, GPR148, CDKN1B,
SSBP4, AL035404.2, FASTK, LINC00612, SUMO3, AC133919.1, ENSG00000235559, AC112907.3, RCHY1, TOM1, ENSG00000267733, ITPR2, RPL31P2, DRC3, CNPPD1, MYCBPAP, RNU5A-6P, NAPA, IGFBP1, ERLEC1, ENSG00000247324, ABR, CLN5, MFSD11, FXYD5,
AL499627.1, UBE2V1, TPRKB, ACSF2, KLHDC4, PMP22, STYX, DYNLT3, ADAD2, KCNJ2, AC005779.2, CARS1, LYAR, C8orf44, ENSG00000264545, ASAH1, SINHCAF, ZNF318, ENSG00000197943, CCDC120, MIR1289-1, RNF39, AC144450.1, KIF16B, OR4N5,
DNM1P46, ENSG00000251450, UFD1-AS1, CLBA1, GREP1, HK2-DT, LRRC8C-DT, NUP107, ABCC6P2, SMOC2, KDM1B, DKC1, AC126773.6, ENSG00000226859, GLCE, ENSG00000242531, ALDH18A1, BRAF, MIER3, AP4S1, GPR108, ENSG00000145391, FRY, AKR1A1, TEAD1,
PIGB, MVD, FGF7, GTF2A1, VPS39, TFEB, PROSER2, PIP4P1, RECQL5, BHLHE40-AS1, S100P, ENSG00000234816, SNORD27, AHSA2P, KCNF1, CACNA1H, SEH1L, LSM6, RNF216P1, THADA, PLA2G4C, ECI2-DT, AC099343.2, WASF2, AC008608.2,
ENKUR, NLGN1, ENSG00000276805, MARCHF5, TIMM17B, MRPS30, U2AF1L4, WAC, VIM, NUDT3, AC015795.1, SYT5, RBM14-RBM4, CLIP4, TRIM27, VPS33B-DT, NXPH2, LHFPL5, AC022400.2, PIGZ, HECW2, SCFD2, ZNF12, IFT54, MORN4,
PHB1, ENSG00000125514, RIOK1, NDUFB5, SBNO1, RAB11B-AS1, ENSG00000268061, ZNF583, ACAP3, ENSG00000228782, EFR3B, TTI2, ENSG00000281311, FAT3, DAZAP2, NCBP3, DENND5B, HAGLR, ENSG00000250264, CIMIP1, GCC1, TMEM72, RINT1, RNF19B, ENSG00000232063,
SYN3, SP6, SERPINF2, ENSG00000249421, BUD31, PKIG, NBEAL1, LIMD1, TMEM232, ENSG00000256248, RCAN1, AL035701.1, CDK5R2, GDNF, RFESD, EML2-AS1, GJB3, CD79B, ENSG00000258465, SHCBP1, WAPL, DENND2A, TMEM50A, ENSG00000260093, NEK1,
EBAG9, SLC35B3, BIRC3, MIR3613, ARHGEF1, AL353803.4, ZNF593, PLTP, ZNF257, AGO2, SEC1P, GSEC, TLCD2, SH3BP1, AHI1-DT, DEGS2, APOE, LOC124901405, SEC31A, AL121578.3, ENSG00000274748, ENSG00000240875, ENSG00000214269, DNAJC14, DZANK1,
RN7SL263P, POLR3H, SLC33A1, GLMN, AL049796.1, CDC37L1, RIC8A, OSTC, TBC1D10C, ENSG00000204121, SNX17, MYBL2, ENSG00000150076, INPP5K, GNG5, NICN1, PRPF19, TMPPE, SLC29A3, MYH9-DT, YME1L1, LOC100420127, POR, EPB41L5, MIR3193,
TMEM145, DDX42, MRS2, ARHGAP33, RNVU1-14, COQ8A, HS6ST1, ZNF667, BAIAP2L2, DPP4, DDN, TTYH2, NSMF, DRG1, LYN, CSKMT, PDE8A, NDRG1, SERINC5, ENSG00000228506, SLC51A, CCND2-AS1, TRUB2, MCRIP2, TCAM1P,
IRAK1BP1, LMBR1L, NAA38, ZNF518B, MIR7-3, SLC29A2, PRR25, MIR6803, SULT6B1, STIM2, ITSN1, BIRC5, UPRT, SRRD, ZNF239, DIAPH1, LY6G5C, MTFP1, MAP7-AS1, CUEDC2, RAPGEF4-AS1, AC011498.3, GDPD1, SMC1A, FOXN2,
FBXO21, AL356740.3, GJB1, ENSG00000257052, KLHL10, ADARB1, SPSB1, ENSG00000225774, EHBP1-AS1, DTNA, LATS1, WDR25, OXCT1, AMN1, TEX261, LOC124905134, CHRND, ENSG00000172974, PTCD1, TCTA, LINC01143, TAB3, CCDC92, BMERB1, LRRC75B,
GTF2IRD2, CD47, CDADC1, UBE3D, ENSG00000264860, SVOP, FBLN2, PROK2, ENSG00000174403, EPG5, AC005342.1, ETHE1, B4GALT3, AC024361.3, FAM81A, NDOR1, BEND6, GLUD1, DPYD, LTA4H, PDZD11, PRMT7, LBX2-AS1, LOC127814295, RNA5SP19,
ENSG00000233711, RPIA, TIPE1, ABLIM3, AC008406.3, SMAD3, RNASET2, METTL18, LOX, AC116021.1, BDP1, PDZRN3, AQP11, RNU2-17P, HLTF, EIF4A2, ARHGEF26, EPSTI1, OFD1P17, ZNF551, STRN3, FAM217A, SAT1-DT, ENSG00000269118, EIF3L,
TMEM9, LZTS3, SIRT2, ISLR2, ENSG00000283143, ORC4, SRP54, SLC25A6, ENSG00000176007, PHACTR3, EIF2AK3-DT, TMBIM4, FBN1-DT, CRIP2, MED21, NANP, PM20D2, EDEM1, MIR1343, BFSP1, WFIKKN2, ENSG00000267582, PSD, DNAJC19, PRR18,
AC106028.4, CTF1, OR2W1-AS1, DDX41, FBXO11, CNTN5, SRRM2-AS1, LRRC37A17P, GOT1-DT, TIMM44, RUSF1, PPP1R37, TRIM69, LAMA1, SMTN, WNK1, ZC3H12A, SPART, ME2, CEBPB-AS1, LRRC8A, CHCHD3, RPL21P122, ZNF835, ZIC2,
CEP85, ZDHHC18, HOXC13, HGFAC, ADSL, TMTC1, CRISPLD1, ARHGEF12, CACNA2D3, MEF2C-AS1, VRTN, YTHDF1, ENSG00000257303, SELENOT, MIR191, SLC25A4, ENSG00000268186, C5orf15, C5orf24, MIR148A, CXXC5-AS1, KCTD21-AS1, DPF3, SSH1, AL603910.1,
CCER1, BBS12, ARCN1, TEX56P, PROKR1, ENSG00000225422, ENSG00000273957, FAHD1, RABEP1, BNIP3L, GBF1, ATG2A, DUSP28, ZFP36L2, FNDC5, AC020659.2, TUBA1A, RPS27L, CPEB4, CATSPER2P2, AC034102.6, FAM114A2, AC110285.5, RUSF1-DT, ZNF251,
ZNF133, SRSF4, EMC10, ZNF3, ATP5F1B, C11orf58, GDF11, ZNF793, BZW1, PLEKHH2, ENSG00000236677, EEF1D, TBC1D23, NUP155, MIR4441, NIPA2, ZNF875, SLC25A30, IQCE, CGB7, H2AC14, CYTH3, NOP9, PCNT, AP001198.2,
MAP4K3-DT, MYL6B, ENSG00000237947, DDX60L, CCT6P1, DCP2, CASTOR3P, IREB2, BMS1P1, TRIM7, TUFM, TNKS, KREMEN2, ENSG00000229388, ENSG00000272195, DGAT2, SYNJ1, KCNT2, CD55, CATSPER2P1, NEMP2, HYLS1, LAMA5, SRP14, ZNF823,
MIR4692, PLPPR1, PEX13, UBE2M, ZNF800, ENSG00000267385, SPTBN1, ENSG00000257379, LSM14A, SOHLH2, KANSL1-AS1, SPTBN5, AP001412.1, ENSG00000115239, HIF1A, CCNB2, LIN9, PGM3, ALG5, HS3ST2, ENSG00000260729, FLNB, CDK18, ETV7, AC090630.1,
COXFA4, MTERF1, SELENOV, CD6, LOC105377155, ENSG00000267278, CCDC3, WDR7, RNA5SP206, CA9, HR
